# methylammonium transmembrane transport

Organism: Schizosaccharomyces pombe
Source: Gene Ontology annotations
Aspect: biological process
Evidence codes: IMP mutant phenotype

The process in which methylammonium is transported across a membrane.

Genes annotated directly (2):
- amt2 (plasma membrane ammonium transmembrane transporter Amt2): involved in, IMP PMID:16999738
- amt3 (plasma membrane ammonium transmembrane transporter Amt3): involved in, IMP PMID:16999738

Identifier: GO:0072489
Synonyms: methylammonium membrane transport
Parent terms: is a methylammonium transport; is a transmembrane transport
